Hdac8
Mus musculus, miEAA, miRTarBase mature

microRNAs (2):
- mmu-miR-17-5p
- mmu-miR-301b-3p
